# L-733060

Organism: Homo sapiens
Source: DSigDB
Evidence: ChEMBL activity

Targets (6):
- CYP2C19 (cytochrome P450 family 2 subfamily C member 19): Potency 10.0 nM; AC50 10.0 nM
- CYP2C9 (cytochrome P450 family 2 subfamily C member 9): AC50 15.85 nM; Potency 15.8 nM
- CYP2D6 (cytochrome P450 family 2 subfamily D member 6 (gene/pseudogene)): AC50 50.12 nM; Potency 50.1 nM
- TACR1 (tachykinin receptor 1)
- TP53 (tumor protein p53): Potency 12589.3 nM
- TSHR (thyroid stimulating hormone receptor): Potency 19952.6 nM
